neuropilin binding (GO:0038191)
Danio rerio, FishEnrichr library GO Molecular Function 2018

Set type: genes annotated to a Gene Ontology molecular function

Genes (24):
- sema7a (semaphorin 7A (JohnMiltonHagen blood group))
- sema4ab (sema domain, immunoglobulin domain (Ig), transmembrane domain (TM) and short cytoplasmic domain, (semaphorin) 4Ab)
- sema6d (semaphorin 6D)
- sema4d (sema domain, immunoglobulin domain (Ig), transmembrane domain (TM) and short cytoplasmic domain, (semaphorin) 4D)
- sema3c (sema domain, immunoglobulin domain (Ig), short basic domain, secreted, (semaphorin) 3C)
- sema4c (sema domain, immunoglobulin domain (Ig), transmembrane domain (TM) and short cytoplasmic domain, (semaphorin) 4C)
- sema4ga (sema domain, immunoglobulin domain (Ig), transmembrane domain (TM) and short cytoplasmic domain, (semaphorin) 4Ga)
- si:ch211-113g11
- sema3fa (sema domain, immunoglobulin domain (Ig), short basic domain, secreted, (semaphorin) 3Fa)
- sema3h (sema domain, immunoglobulin domain (Ig), short basic domain, secreted, (semaphorin) 3H)
- sema3e (sema domain, immunoglobulin domain (Ig), short basic domain, secreted, (semaphorin) 3E)
- si:dkey-49n23
- sema3d (sema domain, immunoglobulin domain (Ig), short basic domain, secreted, (semaphorin) 3D)
- sema3b (sema domain, immunoglobulin domain (Ig), short basic domain, secreted, (semaphorin) 3B)
- si:ch211-129c21
- sema3ab (sema domain, immunoglobulin domain (Ig), short basic domain, secreted, (semaphorin) 3Ab)
- sema4gb (sema domain, immunoglobulin domain (Ig), transmembrane domain (TM) and short cytoplasmic domain, (semaphorin) 4Gb)
- sema3g (semaphorin 3G)
- sema6cb (semaphorin 6Cb)
- sema4bb (sema domain, immunoglobulin domain (Ig), transmembrane domain (TM) and short cytoplasmic domain, (semaphorin) 4Bb)
- sema3aa (sema domain, immunoglobulin domain (Ig), short basic domain, secreted, (semaphorin) 3Aa)
- sema4e (semaphorin 4e)
- sema4ba (sema domain, immunoglobulin domain (Ig), transmembrane domain (TM) and short cytoplasmic domain, (semaphorin) 4Ba)
- sema3fb (sema domain, immunoglobulin domain (Ig), short basic domain, secreted, (semaphorin) 3Fb)
